TMEM151B
Homo sapiens, miEAA, miRTarBase mature

microRNAs (66):
- hsa-miR-1251-5p
- hsa-miR-1271-3p
- hsa-miR-1287-3p
- hsa-miR-1910-5p
- hsa-miR-211-3p
- hsa-miR-223-5p
- hsa-miR-2276-5p
- hsa-miR-2682-3p
- hsa-miR-301a-5p
- hsa-miR-301b-5p
- hsa-miR-3183
- hsa-miR-331-3p
- hsa-miR-3650
- hsa-miR-3651
- hsa-miR-3660
- hsa-miR-3667-3p
- hsa-miR-3925-3p
- hsa-miR-4286
- hsa-miR-4455
- hsa-miR-4469
- hsa-miR-449b-3p
- hsa-miR-4526
- hsa-miR-4645-3p
- hsa-miR-4685-5p
- hsa-miR-4691-5p
- hsa-miR-4723-3p
- hsa-miR-483-3p
- hsa-miR-5008-3p
- hsa-miR-517-5p
- hsa-miR-550a-3-5p
- hsa-miR-550a-5p
- hsa-miR-550b-2-5p
- hsa-miR-572
- hsa-miR-574-5p
- hsa-miR-642a-5p
- hsa-miR-6719-3p
- hsa-miR-6730-3p
- hsa-miR-6734-3p
- hsa-miR-6737-3p
- hsa-miR-6752-3p
- hsa-miR-6769b-3p
- hsa-miR-6778-3p
- hsa-miR-6781-3p
- hsa-miR-6792-3p
- hsa-miR-6794-3p
- hsa-miR-6795-3p
- hsa-miR-6801-3p
- hsa-miR-6804-5p
- hsa-miR-6810-3p
- hsa-miR-6817-3p
- hsa-miR-6819-3p
- hsa-miR-6826-3p
- hsa-miR-6837-5p
- hsa-miR-6865-3p
- hsa-miR-6867-5p
- hsa-miR-6873-3p
- hsa-miR-6877-3p
- hsa-miR-6887-3p
- hsa-miR-6889-3p
- hsa-miR-6892-3p
- hsa-miR-7109-3p
- hsa-miR-7110-3p
- hsa-miR-7113-5p
- hsa-miR-7157-3p
- hsa-miR-766-3p
- hsa-miR-877-3p
